# enzyme-linked receptor protein signaling pathway

Organism: Rattus norvegicus
Source: Gene Ontology annotations
Aspect: biological process
Further genes annotated only to more specific terms: 602
Evidence codes: IBA biological aspect of ancestor; IEA electronic annotation; ISO sequence orthology; ISS sequence or structural similarity

The series of molecular signals initiated by an extracellular ligand binding to a receptor on the surface of the target cell, where the receptor possesses catalytic activity or is closely associated with an enzyme such as a protein kinase, and ending with the regulation of a downstream cellular process, e.g. transcription.

Genes annotated directly (11):
- Axl (Axl receptor tyrosine kinase): acts upstream of or within, ISO | involved in, IEA
- Crk (CRK proto-oncogene, adaptor protein): involved in, IBA; IEA; ISO
- Crkl (CRK like proto-oncogene, adaptor protein): involved in, IBA; ISO
- Dok7 (docking protein 7): involved in, IEA; ISO
- Farp1 (FERM, ARH/RhoGEF and pleckstrin domain protein 1): involved in, IEA; ISO
- Gas6 (growth arrest specific 6): acts upstream of or within, ISO
- Jak1 (Janus kinase 1): acts upstream of or within, ISO | involved in, IEA
- Jak2 (Janus kinase 2): acts upstream of or within, ISO
- Jak3 (Janus kinase 3): acts upstream of or within, ISO | involved in, ISS
- Lrp4 (LDL receptor related protein 4): involved in, IEA; ISO
- Syk (spleen associated tyrosine kinase): acts upstream of or within, ISO

Genes annotated directly: involved in, ISO (5):
Musk, Agrn, Rac1, Lrp1, Fnta

Genes annotated directly: involved in, IBA (4):
Cnksr2, Cnksr3, Ipcef1, Tex16

Genes annotated directly: involved in, IEA (5):
Dok4, Dok1, Dok2, Dok6, Irs3

Identifier: GO:0007167
Synonyms: enzyme linked receptor protein signaling pathway; enzyme linked receptor protein signalling pathway
Parent terms: is a cell surface receptor signaling pathway
Child terms with annotated genes: receptor guanylyl cyclase signaling pathway (12); cell surface receptor protein tyrosine kinase signaling pathway (408); cell surface receptor protein serine/threonine kinase signaling pathway (209); cell surface receptor protein tyrosine phosphatase signaling pathway (1); leukemia inhibitory factor signaling pathway (8)
